Cell type: Proliferative cell (PC), Stomach, Gastric Cancer
Species: Homo sapiens
Database: CellMarker 2.0
Papers: Dissecting the Single-Cell Transcriptome Network Underlying Gastric Premalignant Lesions and Early Gastric Cancer. Cell reports 2019 (PMID 31067475)
Tissue: Stomach
Condition: Gastric Cancer

Marker genes (3):
- BIRC5 (baculoviral IAP repeat containing 5): experiment (PMID 31067475)
- MK167: experiment (PMID 31067475)
- CDK1 (cyclin dependent kinase 1): experiment (PMID 31067475)
